GO term: positive regulation of male mating behavior
Species: Mus musculus
Database: Gene Ontology annotations
Description: Any process that activates or increases the frequency, rate or extent of male mating behavior.
Identifier: GO:1902437
Synonyms: up regulation of male mating behavior; up-regulation of male mating behavior; upregulation of male mating behavior
Parent terms: is a positive regulation of behavior; is a regulation of male mating behavior; is a positive regulation of reproductive process
Regulates: positively regulates male mating behavior
Aspect: biological process
Evidence codes: ISO sequence orthology

Genes annotated directly (2):
- Hdac2 (histone deacetylase 2): involved in, ISO
- Hdac4 (histone deacetylase 4): involved in, ISO
